Organism: Saccharomyces cerevisiae S288C
Source: Saccharomyces Genome Database phenotype annotations

Genes whose perturbation gives this phenotype (5):
- RRI1 (COP9 signalosome catalytic subunit RRI1): null, classical genetics, supersensitive (sst2) mutant background; cells treated with  PMID:12446563
- MID1 (Mid1p): null, classical genetics, cells lose viability after pheromone treatment PMID:7526155
- CCH1 (calcium channel protein CCH1): reduction of function, classical genetics, 6 uM alpha factor, 100 uM CaCl2 PMID:23475949
- CMP2 (calcineurin catalytic subunit A): null, classical genetics, small but visible effect; recovery abolished in a cna1 cmp2 double mutant PMID:1281518
- CSN9 (Csn9p): null, classical genetics, supersensitive (sst2) mutant background; cells treated with  PMID:12446563

Phenotype: recovery from pheromone-induced cell cycle arrest: decreased
Resumption of the cell cycle after the arrest that occurs in response to the presence of mating pheromones from cells of the opposite mating type.
